chitinase activity
Candidozyma auris, Gene Ontology annotations

Catalysis of the hydrolysis of (1->4)-beta linkages of N-acetyl-D-glucosamine (GlcNAc) polymers of chitin and chitodextrins.

Identifier: GO:0004568
Parent terms: is a hydrolase activity, hydrolyzing O-glycosyl compounds
Aspect: molecular function
Evidence codes: IEA electronic annotation

Genes annotated directly (2):
- CJI97_001599: enables, IEA
- CJI97_002816: enables, IEA
